Curated Gene Ontology annotations of one organism
Evidence codes: IDA direct assay; ISS sequence or structural similarity

host cell cytoplasm (cellular component, GO:0030430)
- L (RNA-directed RNA polymerase L): located in, ISS

negative stranded viral RNA replication (biological process, GO:0039689)
- L: involved in, IDA PMID:4110279

GTPase activity (molecular function, GO:0003924)
- L: enables, ISS

Organism: Lettuce necrotic yellows virus isolate 318
